Organism: Homo sapiens
Source: Enrichr library Rummagene signatures
Set type: gene sets mined from supplementary tables of open-access papers
Resource: https://rummagene.com/

Labelled up (20):
NQO1, MSRA, JUNB, GPX3, PFKP, PTPA, NDUFS2, GSR, GPX4, PRDX6, HHEX, PRDX2, G6PD, OXSR1, FTL, SOD2, PRDX1, ATOX1, HMOX2, PDLIM1

Set: PMC5364060-NIHMS808256-supplement-supp table1.xlsx-ES Pathway Up - Genes-Reactive Oxygen Species Pathway
Study: PMC5364060
